Disease: multicentric carpotarsal osteolysis syndrome
Species: Xenopus tropicalis
Database: Alliance of Genome Resources disease annotations
Description: A syndrome characterized by progressive loss of bone, typically involving the carpal and tarsal bones, and in many cases chronic renal failure that has material basis in heterozygous mutation in the MAFB gene on chromosome 20q12.
Identifier: DOID:0111534
Synonyms: hereditary osteolysis of carpal bones with or without nephropathy; idiopathic multicentric osteolysis with or without nephropathy; MCTO; multicentric carpo-tarsal osteolysis with or without nephropathy; multicentric osteolysis, autosomal dominant; multicentric osteolysis nephropathy
Parent terms: is a autosomal dominant disease; is a syndrome; is a Osteolysis Hereditary Multicentric
Evidence codes: IEA electronic annotation

Associated genes (1):
- mafb (v-maf avian musculoaponeurotic fibrosarcoma oncogene homolog B): implicated via orthology, IEA based on MAFB (Hsa), Mafb (Mmu)
